Organism: Mus musculus
Source: Gene Ontology annotations
Aspect: molecular function
Evidence codes: IDA direct assay; IEA electronic annotation; IMP mutant phenotype; ISO sequence orthology

Genes annotated directly (3):
- Vdr (vitamin D (1,25-dihydroxyvitamin D3) receptor): enables, IEA; ISO
- Tulp3 (TUB like protein 3): enables, IDA PMID:39695235
- Akr1c21 (aldo-keto reductase family 1, member C21): enables, IMP PMID:20124700

GO term: lithocholic acid binding
Binding to lithocholic acid.
Identifier: GO:1902121
Synonyms: LCA binding
Parent terms: is a steroid binding; is a bile acid binding
